Organism: Homo sapiens
Source: Gene Ontology annotations
Aspect: molecular function
Evidence codes: IBA biological aspect of ancestor; IDA direct assay; IEA electronic annotation

Genes annotated directly (1):
- GALE (UDP-galactose-4-epimerase): enables, IDA PMID:16302980; IEA; IBA

GO term: UDP-glucose 4-epimerase activity
Catalysis of the reaction: UDP-glucose = UDP-galactose.
Identifier: GO:0003978
Parent terms: is a racemase and epimerase activity, acting on carbohydrates and derivatives
